Organism: Homo sapiens
Source: Harmonizome
Gene-disease associations curated from genetic association studies

CLOCK (schizophrenia ; mood disorders; disease cluster belonging to disease group psych (Genetic Association Database))
AGXT (hperoxaluria, primary, type 1; disease cluster belonging to disease group other (Genetic Association Database))
CCR5, HLA-B (hiv infections; substance abuse, intravenous; disease cluster belonging to disease group infection (Genetic Association Database))
STAT3 (idiopathic recurrent miscarriages; disease cluster belonging to disease group reproduction (Genetic Association Database))
GCLC (decreased glutathione production.; disease cluster belonging to disease group other (Genetic Association Database))
MEFV (abdomen, acute; familial mediterranean fever; disease cluster belonging to disease group immune (Genetic Association Database))
MC4R, UCP2, UCP3 (body weight; obesity; overweight; disease cluster belonging to disease group metabolic (Genetic Association Database))
HLA-DQA1, HLA-DRB1 (autoimmune diseases; neutropenia; disease cluster belonging to disease group immune (Genetic Association Database))
MEN1 (endocrine pancreatic and neuroendocrine tumors; disease cluster belonging to disease group cancer (Genetic Association Database))
PRKCSH (polycystic liver disease)
HNF1A (diabetes mellitus type ii; diabetes mellitus, type 2; diabetes, gestational; gestational diabetes mellitus (disorder); disease cluster belonging to disease group metabolic (Genetic Association Database))
G6PC2 (birth weight; diabetes mellitus, type 1;; disease cluster belonging to disease group unknown (Genetic Association Database))
PRKN (paratyphoid fever; typhoid fever; disease cluster belonging to disease group unknown (Genetic Association Database))
IL2, IL6, TGFB1 (dental implants; disease cluster belonging to disease group infection (Genetic Association Database))
CYP1A2, UGT1A4 (clozapine pharmacokinetics; disease cluster belonging to disease group pharmacogenomic (Genetic Association Database))
MTHFR (retinal artery occlusion; retinal vein occlusion; disease cluster belonging to disease group vision (Genetic Association Database))
VDR (bronchiolitis; pneumonia; disease cluster belonging to disease group unknown (Genetic Association Database))
ACE (lupus erythematosus, systemic; systemic lupus erythematosus; vascular diseases; disease cluster belonging to disease group immune (Genetic Association Database))
IL4, MTHFR, MTR, NAT1 (bladder neoplasm; carcinoma, transitional cell; urinary bladder neoplasms; disease cluster belonging to disease group cancer (Genetic Association Database))
FAS (autoimmune lymphoproliferative syndrome; lymphoma; disease cluster belonging to disease group immune (Genetic Association Database))
LIPA (cholesteryl ester storage disease)
HFE (adenocarcinoma; carcinoma; hematologic neoplasms; hemochromatosis; myeloproliferative disorders; neoplasms; neoplasms, multiple primary; disease cluster belonging to disease group cancer (Genetic Association Database))
VKORC1 (atherosclerosis; coronary disease; postoperative complications; thrombosis; disease cluster belonging to disease group cardiovascular (Genetic Association Database))
ACE (coronary reactivity; disease cluster belonging to disease group cardiovascular (Genetic Association Database))
HFE (diabetes mellitus; diabetic angiopathies; diabetic neuropathies; diabetic retinopathy; glucose intolerance; hemochromatosis; liver cirrhosis; proteinuria; disease cluster belonging to disease group metabolic (Genetic Association Database))
TLR4 (atherosclerosis, coronary; diabetes, type 2; c-reactive protein; disease cluster belonging to disease group cardiovascular (Genetic Association Database))
NAT2 (carcinoma, renal cell; diabetes mellitus; hypertension; renal cell carcinoma; disease cluster belonging to disease group cancer (Genetic Association Database))
MTHFR (activated protein c resistance; beta-thalassemia; blood coagulation disorders; thromboembolism; disease cluster belonging to disease group hematological (Genetic Association Database))
ABCB1, DRD2, DRD4, FTO, HTR2C, MC4R (obesity; weight gain; disease cluster belonging to disease group metabolic (Genetic Association Database))
POU1F1, PROP1 (combined pituitary hormone deficiency; disease cluster belonging to disease group metabolic (Genetic Association Database))

Collection: GAD Gene-Disease Associations
